Syndromic autoimmune enteropathy due to LRBA deficiency
Homo sapiens, Orphanet rare diseases and associated genes

A rare, genetic, primary immunodeficiency characterized by early onset of recurrent respiratory infections and variable combination of autoimmune disorders, including hemolytic anemia, thrombocytopenic purpura, lymphoproliferative disease, inflammatory bowel disease, colitis, diabetes, arthritis, and dermatitis. Failure to thrive, hepatosplenomegaly and endocrine abnormalities have also been associated. Variable immunologic findings include deficiency of CD4+ T regulatory cells, decreased B-cells, and hypogammaglobulinemia.

Identifier: ORPHA:445018
Parent terms: is a Syndromic autoimmune enteropathy; is a Rare immune disease with inflammatory bowel disease; is a Genetic polyendocrinopathy; is a Non-severe combined immunodeficiency; is a Polyendocrinopathy

Associated genes (1):
- LRBA (LPS responsive beige-like anchor protein): disease-causing germline mutation(s) (loss of function), PMID:22608502 PMID:25468195
